# Irritable bowel syndrome characterized by constipation

Organism: Homo sapiens
Source: DisGeNET, all sources
Class: Disease or Syndrome

Score below 0.1, mostly text-mined (8):
- SLC9A3 (solute carrier family 9 member A3)
- AGA (aspartylglucosaminidase)
- GOT2 (glutamic-oxaloacetic transaminase 2)
- GUCY2C (guanylate cyclase 2C)
- HP (haptoglobin)
- MAS1 (MAS1 proto-oncogene, G protein-coupled receptor)
- DOCK11 (dedicator of cytokinesis 11)
- OCLN (occludin)

UMLS: C1868889
